Organism: Mus musculus
Source: miEAA, miRBase Seed family mature

microRNAs (1):
mmu-miR-879-5p

microRNA set: GAGGCUU
